Gene list: calcium-mediated signaling (GO:0019722)
Species: Caenorhabditis elegans
Database: WormEnrichr library GO Biological Process GeneRIF Predicted zscore
Set type: genes predicted for the term from their co-expression with genes already linked to it

Genes (200):
tag-180, dop-2, pdfr-1, unc-13, twk-17, snt-3, nssp-60, kcc-2, eat-4, aat-5, marc-5, trp-2, mpz-1, pll-1, nrx-1, klp-4, sol-1, cal-4, cdka-1, unc-25, nlp-14, glb-25, ida-1, unc-58, unc-79,
ccb-1, cha-1, slo-1, cpna-5, npr-7, lgc-56, mfsd-6, sbt-1, F20D6.8, jip-1, clh-2, shl-1, lgc-46, dop-5, flp-1, F54E4.3, gbb-2, unc-18, glb-24, T28D6.5, T12A7.2, egl-2, twk-43, F54G2.1, syd-1,
ckr-2, dlk-1, cho-1, cmk-1, apt-9, trk-1, kin-2, glr-5, T28D6.4, tax-6, tpa-1, snt-4, ptp-3, F10E7.9, kin-1, arrd-17, sad-1, plc-1, tbc-16, nep-11, F25E5.16, egl-21, frm-3, K05F1.6, snt-1,
egl-8, fmil-1, twk-2, gar-2, madd-4, C26D10.6, rhgf-1, unc-36, drn-1, unc-73, arrd-6, tyra-3, unc-7, gpa-7, gpcp-1, rgs-6, daf-5, cah-2, npr-3, pdf-1, unc-41, ncx-4, avr-14, rimb-1, unc-9,
rpy-1, nep-21, VM106R.1, gbb-1, unc-77, pde-1, amt-3, npr-16, unc-10, jph-1, nlp-13, mec-1, W05H12.1, bug-1, exp-2, arcp-1, F32B5.7, lron-14, F21D12.3, C03H5.6, abts-3, kvs-3, pde-4, lgc-58, unc-80,
H01G02.3, clip-1, lge-1, unc-14, Y54G2A.26, ilcr-1, sul-2, nssp-70, nep-26, unc-1, rbf-1, dmsr-1, pghm-1, srsy-2, lev-10, flp-9, ubc-17, nhr-1, acy-2, unc-2, rga-6, sng-1, nlp-8, unc-64, F19C6.3,
daf-37, seb-3, npr-2, jnk-1, unc-103, F28E10.1, sue-1, ckr-1, dgk-5, tom-1, inx-1, qui-1, hif-1, gar-1, lgc-39, C29H12.6, lec-3, mgl-3, dmsr-8, pitp-1, dop-1, ssr-2, aex-3, cah-6, tbc-8,
slo-2, kcnl-1, frm-8, T13H5.1, cab-1, prhg-1, unc-104, dyn-1, rab-3, dgk-1, ZK265.7, cest-19, H10E21.5, lim-9, glc-3, unc-17, frpr-9, ptl-1, unc-43, F54C9.7, DH11.5, sipa-1, ZC581.9, nrsn-1, nca-2
